Organism: Homo sapiens
Source: Harmonizome dataset CTD Gene-Chemical Interactions
Set type: chemical
Association: gene-chemical associations by manual literature curation
Measurement: association by literature curation

Genes (32):
CCNE1, CYP2E1, NAT1, TP53, RB1, ADH7, ADH1C, CCND1, SIRT1, ADH5, FOS, IL5, SHBG, CSE1L, CASP3, DDIT3, NFKB1, CDK4, IL4, IL10, P4HB, SULT1A1, E2F1, IFNG, CYP2B6,
PCNA, ADH4, CYP3A7, CYP1A1, ESR1, CYP3A4, PGR

Set: Pentachlorophenol
A chlorophenol that is phenol substituted by 5 chloro groups. (Chemical Entities of Biological Interest Ontology, CHEBI_17642)
Link: http://ctdbase.org/detail.go?type=chem&acc=D010416
